Organism: Homo sapiens
Source: Enrichr library BioPlex 2017
Set type: proteins that physically interact with the named protein or belong to its complex
Resource: http://bioplex.hms.harvard.edu/

Genes (22):
BYSL, CDX1, FGF3, FGF8, GPATCH4, H1-1, H1-4, H1-6, H2AX, MACROH2A2, NIFK, NOL12, RPL18, RPL7, RPS14, RPS8, RRS1, ZBTB48, ZC3H3, ZC3HAV1, ZCRB1, ZNF2

Gene set: RBM19
